Organism: Mus musculus
Source: miEAA, GO Annotations indirect mature

microRNAs (1):
mmu-miR-136-5p

microRNA set: neuronal stem cell division (GO:0036445)
